# Ank1

Organism: Mus musculus
Source: miEAA, miRTarBase mature

microRNAs (3):
- mmu-miR-181a-5p
- mmu-miR-145a-5p
- mmu-miR-741-3p
